Organism: Homo sapiens
Source: Alliance of Genome Resources disease annotations
Evidence codes: IAGP association of genotype and phenotype

Associated genes (3):
- BCOR (BCL6 corepressor): implicated, IAGP PMID:23470693
- HLA-DQB1 (major histocompatibility complex, class II, DQ beta 1): implicated, IAGP PMID:29594988
- IL1B (interleukin 1 beta): implicated, IAGP PMID:30803280

Further genes annotated to more specific terms (3):
- ALB (albumin)
- FPR2 (formyl peptide receptor 2)
- CAMP (cathelicidin antimicrobial peptide)

Disease: dental caries
A teeth hard tissue disease that is characterized by damage to a tooth that can happen when decay-causing bacteria in your mouth make acids that attack the tooth’s surface, or enamel.
Identifier: DOID:216
Synonyms: carious dentin; Dental caries extending into pulp; Dental caries of smooth surface; Dental caries pit and fissure; Dental Decay; Dental White Spot
Parent terms: is a bacterial infectious disease; is a teeth hard tissue disease; is a Tooth Demineralization
Child terms with annotated genes: dentin caries (2); root caries (1)
